# Preeclamptic Toxemia

Organism: Rattus norvegicus
Source: Rat Genome Database disease ontology annotations
Evidence codes: ISO sequence orthology

Genes annotated directly (5):
- Asxl3 (ASXL transcriptional regulator 3): ISO from ClinVar
- Hfe (homeostatic iron regulator): ISO from ClinVar PMID:25741868
- Pecam1 (platelet and endothelial cell adhesion molecule 1): ISO PMID:22534418
- Ren (renin): ISO PMID:683663
- Eef1a2 (eukaryotic translation elongation factor 1 alpha 2): ISO from ClinVar PMID:28492532

Identifier: DOID:9005721
Synonyms: EPH Toxemia; EPH Toxemias; pre-eclamptic toxaemia; Pregnancy Toxemia; Pregnancy Toxemias; toxaemia of pregnancy
Parent terms: is a pre-eclampsia
